Relations of Homo sapiens TYK2 in curated interaction databases, through Pathway Commons

TYK2 interacts with AADAT (BioGRID) [PMID 31536960]; AGR2 (IntAct) [PMID 32296183]; AHI1 (BioGRID) [PMID 35821088]; AKAP8L (IntAct) [PMID 32296183]; ALYREF (BioGRID) [PMID 25852190]; BAG2 (IntAct/BioGRID) [PMID 25852190]; BRAF (IntAct) [PMID 21625473]; BRD1 (BioGRID) [PMID 31753913]; BRD7 (BioGRID) [PMID 30940648]; C19orf38 (BioGRID) [PMID 33961781]; CBL (BIND/BioGRID/HPRD) [PMID 8780698]; CCT2 (IntAct/BioGRID) [PMID 25852190]; CCT3 (IntAct/BioGRID) [PMID 25852190]; CCT4 (IntAct/BioGRID) [PMID 25852190]; CCT5 (IntAct/BioGRID) [PMID 25852190]; CCT6A (IntAct/BioGRID) [PMID 25852190]; CCT7 (IntAct/BioGRID) [PMID 25852190]; CCT8 (IntAct/BioGRID) [PMID 25852190]; CD6 (BioGRID) [PMID 33961781]; CD79A (IntAct/BioGRID) [PMID 28514442, 33961781]; CDH8 (IntAct/BioGRID) [PMID 28514442, 33961781]; CEP170B (IntAct/BioGRID) [PMID 25852190]; CLSTN1 (BioGRID) [PMID 33961781]; CLSTN2 (BioGRID) [PMID 33961781]; CMKLR2 (IntAct) [PMID 31585087].
TYK2 interacts with COPS5 (BioGRID) [PMID 24043623]; CRKL (BioGRID/HPRD) [PMID 9374471]; CS (BioGRID) [PMID 31536960]; CXCR4 (BioGRID) [PMID 33961781]; CYSRT1 (IntAct/BioGRID) [PMID 32296183]; DDX5 (IntAct/BioGRID) [PMID 25852190]; DGCR2 (BioGRID) [PMID 33961781]; DLD (BioGRID) [PMID 31536960]; DNAAF8 (IntAct/BioGRID) [PMID 28514442, 33961781]; DNM2 (IntAct/BioGRID) [PMID 21900206]; DVL2 (BioGRID) [PMID 36398662]; ECHS1 (BioGRID) [PMID 31536960]; ECI1 (BioGRID) [PMID 31536960]; EFNB2 (IntAct/BioGRID) [PMID 26186194, 28514442, 33961781]; EIF2AK2 (BioGRID/HPRD) [PMID 17290288]; ELP2 (BioGRID) [PMID 10954736]; FANCA (IntAct) [PMID 31585087]; FAXC (BioGRID) [PMID 33961781]; FHL3 (IntAct/BioGRID) [PMID 21516116, 25416956, 32296183]; FYN (BioGRID/HPRD) [PMID 9196040]; GABPB1 (IntAct) [PMID 31585087]; GHR (BioGRID/HPRD) [PMID 10502458]; GMNN (IntAct/BioGRID) [PMID 28514442, 33961781]; GNB1 (IntAct) [PMID 31585087]; GOLGA6L9 (IntAct/BioGRID) [PMID 32296183].
TYK2 interacts with GOT1 (BioGRID) [PMID 31536960]; GPR156 (IntAct/BioGRID) [PMID 28514442, 33961781]; GSR (BioGRID) [PMID 31536960]; HAVCR2 (IntAct/BioGRID) [PMID 28514442, 33961781]; HNRNPH1 (IntAct/BioGRID) [PMID 25852190]; HNRNPK (IntAct/BioGRID) [PMID 25416956, 29892012, 32296183]; HNRNPL (BioGRID) [PMID 28611215]; HSP90AA1 (BioGRID) [PMID 22939624]; HSP90AB1 (IntAct) [PMID 22939624]; HSPB1 (IntAct/BioGRID) [PMID 25852190]; IDH1 (BioGRID) [PMID 31536960]; IFI35 (IntAct) [PMID 31585087]; IFNAR1 (IntAct/DIP/BioGRID/HPRD) [PMID 7526154, 9733772, 10523853, 15337770, 15356134, 18474601 and 3 more]; IFNAR2 (BIND/HPRD) [PMID 12960323]; IFT43 (IntAct/BioGRID) [PMID 28514442, 33961781]; IL12RB1 (BIND) [PMID 9038232]; IL13RA1 (BioGRID/HPRD) [PMID 10409622]; IL17RA (BioGRID) [PMID 33961781]; IL4R (IntAct/BioGRID) [PMID 28514442, 33961781]; IL6ST (DIP/BioGRID/HPRD) [PMID 9388212]; IRS1 (HPRD) [PMID 8550573]; IRS2 (BioGRID/HPRD) [PMID 8550573]; JAK1 (BioGRID/HPRD) [PMID 7589562]; JAK2 (IntAct/HPRD) [PMID 14500680, 26175413]; JAK3 (BioGRID) [PMID 12207328].
TYK2 interacts with JAKMIP1 (BIND/HPRD) [PMID 15277531]; KHDRBS2 (IntAct/BioGRID) [PMID 21516116, 25416956, 32296183]; KHDRBS3 (IntAct/BioGRID) [PMID 32296183]; KLF10 (BioGRID) [PMID 21471442]; KRT31 (IntAct/BioGRID) [PMID 32296183]; KRT40 (IntAct/BioGRID) [PMID 25416956]; KRTAP6-3 (BioGRID) [PMID 32296183]; LDLRAD1 (BioGRID) [PMID 33961781]; LGALS3BP (IntAct/BioGRID) [PMID 28514442]; LNX1 (BioGRID) [PMID 22087225]; LPAR6 (BioGRID) [PMID 26186194]; LRP8 (IntAct/BioGRID) [PMID 26496610]; LRRC46 (IntAct/BioGRID) [PMID 26186194, 28514442, 33961781]; LRRC61 (BioGRID) [PMID 33961781]; LYN (BioGRID/HPRD) [PMID 9633884]; MADD (BioGRID) [PMID 33961781]; MAS1 (IntAct/BioGRID) [PMID 28514442]; MAX (BIND) [PMID 12808131]; MIER2 (BioGRID) [PMID 26186194]; MOV10 (BioGRID) [PMID 22658674]; MPL (BioGRID) [PMID 33961781]; MTMR4 (BioGRID) [PMID 28675297]; MYC (BIND) [PMID 12808131]; NLGN3 (IntAct/BioGRID) [PMID 28514442]; NXF1 (BioGRID) [PMID 22658674].
TYK2 interacts with OAT (BioGRID) [PMID 31536960]; OPTC (BioGRID) [PMID 33961781]; OXCT1 (BioGRID) [PMID 31536960]; PDGFRB (HPRD) [PMID 8657151]; PIH1D1 (BioGRID) [PMID 26186194]; PIK3R1 (HPRD) [PMID 10995743]; PLAUR (DIP/BioGRID/HPRD) [PMID 9417082, 9974409]; PMEL (IntAct/BioGRID) [PMID 28514442, 33961781]; PRDM5 (IntAct/BioGRID) [PMID 32296183]; PRKCA (IntAct) [PMID 17290288]; PRKCE (IntAct) [PMID 21625473]; PRMT5 (BioGRID/HPRD) [PMID 10531356]; PROSER2 (IntAct/BioGRID) [PMID 28514442]; PTAFR (BioGRID/HPRD) [PMID 14500680]; PTCH1 (BioGRID) [PMID 26885983]; PTPN1 (IntAct/BioGRID/HPRD) [PMID 11694501]; PTPN11 (BioGRID) [PMID 9794795]; PTPN6 (BioGRID/HPRD) [PMID 7629131]; PTPRA (BioGRID) [PMID 32062451]; PTPRC (HPRD) [PMID 11201744]; RACK1 (BIND/BioGRID/HPRD) [PMID 12960323]; RAN (IntAct/BioGRID) [PMID 25852190]; RIPK4 (IntAct/BioGRID) [PMID 26972000]; RNF13 (IntAct/BioGRID) [PMID 26186194, 28514442, 33961781]; RUVBL1 (IntAct/BioGRID) [PMID 25852190].
TYK2 interacts with RUVBL2 (IntAct/BioGRID) [PMID 25852190]; SHMT2 (BioGRID) [PMID 22658674]; SIAH2 (BioGRID) [PMID 24833526]; SIVA1 (BioGRID) [PMID 20727854]; SLC2A1 (IntAct/BioGRID) [PMID 25852190]; SOCS1 (BioGRID) [PMID 21757742, 29674694, 29991678]; SOCS2 (BioGRID) [PMID 28496097]; SPDYE4 (IntAct) [PMID 35016035]; STAM2 (BioGRID/HPRD) [PMID 10899310]; STAT1 (BioGRID/HPRD) [PMID 7657660, 12960323]; STAT2 (IntAct/BioGRID/HPRD) [PMID 8605877, 32953130, 34521819]; TACSTD2 (BioGRID) [PMID 33961781]; TAF1 (BIND/BioGRID) [PMID 12808131, 31753913]; TCP1 (IntAct/BioGRID) [PMID 25852190]; TF (BioGRID) [PMID 31536960]; TGFBR2 (BioGRID) [PMID 26186194]; TK1 (IntAct/BioGRID) [PMID 21900206]; TMCO3 (IntAct/BioGRID) [PMID 28514442, 33961781]; TMEM130 (BioGRID) [PMID 33961781]; TNFRSF13B (IntAct/BioGRID) [PMID 28514442, 33961781]; TNFRSF19 (IntAct/BioGRID) [PMID 28514442, 33961781]; TOP3B (BioGRID) [PMID 35748872]; TP53BP2 (BioGRID) [PMID 32296183]; TRAF4 (IntAct/BioGRID) [PMID 25416956]; TRAK1 (BioGRID) [PMID 33961781].
TYK2 interacts with TRAP1 (BioGRID) [PMID 31536960]; TRIM28 (IntAct/BioGRID) [PMID 25852190]; TRIM66 (BioGRID) [PMID 31753913]; TUBA4A (IntAct/BioGRID) [PMID 25852190]; TXNRD2 (BioGRID) [PMID 31536960]; UBE2F (IntAct) [PMID 19549727]; UBE2L6 (BioGRID) [PMID 24833526]; VAV1 (BioGRID/HPRD) [PMID 10673353]; WDR20 (IntAct/BioGRID) [PMID 25852190]; XRCC5 (BioGRID/HPRD) [PMID 10673353]; ZNF333 (BioGRID) [PMID 26186194].
TYK2 is in a complex with IFNA1 (IntAct) [PMID 12040185, 14681455, 15561601, 23046138, 30936491]; IFNA10 (IntAct) [PMID 12040185, 14681455, 15561601, 23046138, 30936491]; IFNA13 (IntAct) [PMID 12040185, 14681455, 15561601, 23046138, 30936491]; IFNA14 (IntAct) [PMID 12040185, 14681455, 15561601, 23046138, 30936491]; IFNA16 (IntAct) [PMID 12040185, 14681455, 15561601, 23046138, 30936491]; IFNA17 (IntAct) [PMID 12040185, 14681455, 15561601, 23046138, 30936491]; IFNA2 (IntAct) [PMID 12040185, 14681455, 15561601, 23046138, 30936491]; IFNA21 (IntAct) [PMID 12040185, 14681455, 15561601, 23046138, 30936491]; IFNA4 (IntAct) [PMID 12040185, 14681455, 15561601, 23046138, 30936491]; IFNA5 (IntAct) [PMID 12040185, 14681455, 15561601, 23046138, 30936491]; IFNA6 (IntAct) [PMID 12040185, 14681455, 15561601, 23046138, 30936491]; IFNA7 (IntAct) [PMID 12040185, 14681455, 15561601, 23046138, 30936491]; IFNA8 (IntAct) [PMID 12040185, 14681455, 15561601, 23046138, 30936491]; IFNAR1 (IntAct) [PMID 10049744, 12039028, 12040185, 12391192, 14681455, 15541651 and 5 more]; IFNAR2 (IntAct) [PMID 10049744, 12039028, 12040185, 12391192, 14681455, 15541651 and 4 more]; IFNB1 (IntAct) [PMID 10049744, 14681455, 15561601, 23046138, 30936491]; IFNE (IntAct) [PMID 14681455, 23046138, 23449591, 30936491]; IFNK (IntAct) [PMID 12391192, 14681455, 23046138, 30936491]; IFNL1 (IntAct) [PMID 14681455, 30936491]; IFNL2 (IntAct) [PMID 14681455, 30936491]; IFNL3 (IntAct) [PMID 14681455, 30936491]; IFNL4 (IntAct) [PMID 14681455, 30936491]; IFNLR1 (IntAct) [PMID 14681455, 30936491]; IFNW1 (IntAct) [PMID 14681455, 15561601, 23046138, 30936491]; IL10RB (IntAct) [PMID 10433356, 10851054, 12039028, 14681455, 15541651, 30936491].
TYK2 is in a complex with JAK1 (IntAct) [PMID 10049744, 10433356, 10851054, 12039028, 12040185, 12391192 and 8 more]; JAK2 (IntAct/CORUM) [PMID 1674604, 7638186, 7722452, 10899108, 11114383, 12023369 and 10 more]; PTAFR (CORUM) [PMID 14500680].